Organism: Homo sapiens
Source: Enrichr library ARCHS4 IDG Coexp
Set type: genes whose expression correlates most with the named gene across public RNA-seq samples
Resource: http://amp.pharm.mssm.edu/archs4

Genes (299):
ABCA9, ABCB9, ABCC9, AC005086.2, AC008072.1, AC008565.1, AC009299.4, AC073065.3, AC079753.4, AC156455.2, ACOT11, ADAM32, ADAMTS4, AKR1B15, AL023806.1, ALG11, ALG14, ANKRD36BP2, AP002962.1, AP4S1, APOL4, ARHGAP22, ARHGAP28, ARHGEF9, ARL10,
ASB3, ASTN2, ATP10B, ATP6AP1L, ATP9B, ATXN3, B4GALNT2, BLOC1S6, BTBD19, BTBD7P1, C12orf76, C2CD3, C2orf81, C2orf92, C4orf36, CA5A, CACNA1A, CACNA1D, CACNG8, CAPS2, CARD14, CATSPERG, CCDC122, CCDC125, CCDC144A,
CCDC169, CCDC30, CDK10, CDKL5, CEP43, CFAP221, CFAP54, CFAP69, CFAP74, CFAP92, CGAS, CHRM5, CHST12, CLN5, CMSS1, CNKSR3, CRYBB2P1, CSPG4P12, CSTPP1, CTC-281F24.3, CTD-2521M24.4, CYB5R4, CYB5R5, CYP3A5, CYP46A1,
CYSLTR1, DCDC1, DELEC1, DISP2, DNM1P51, DPY19L2P2, EFCAB12, EFCAB3, EPB41L4A, EPPIN, ERCC4, ERVW-1, FAM221A, FAM228B, FAM241A, FAM47E, FAM9B, FBXL18, FBXO15, FGF13, FNBP1P1, FOXL2NB, FRK, FSIP2, FTO,
GADL1, GALR1, GATAD1, GLIPR1L2, GPC2, GPR137C, GRAMD4P3, GSG1, GSTO2, GTF2IP7, GTF2IRD2, GYG2P1, HCAR1, HELB, HERC2P5, HERC2P8, HINFP, HLA-DQA1, HLA-L, HLA-V, HNRNPA1P40, HNRNPA1P54, HSP90AB7P, HTN1, HTN3,
HTRA4, HYKK, IGHVII-30-43, INO80C, INTU, KCNB1, KCNE4, KCNJ5, KCNK6, KCNV1, KCTD19, KIAA1328, KIAA2012, KIF6, KIR3DX1, KLRD1, KRT26, KYNU, L2HGDH, LHFPL5, LINC02898, LPAL2, LRMDA, MAB21L3, MBD5,
MCF2L2, METTL21A, METTL2B, MGAT4C, MIPOL1, MORC4, MOSPD2, MPLKIP, MRNIP, MROH7, MTND2P12, MTRFR, MYCBPAP, MYLK3, NEDD4, NEGR1, NME7, NOPCHAP1, NPFFR1, NPIPA3, NUGGC, NXNL2, ODF2L, OLA1P3, OPA3,
OPHN1, OR7E94P, ORC4, PAAF1, PARP15, PATE2, PCDHA4, PCDHB1, PCSK5, PDE11A, PDE12, PDP2, PEAK1, PEX26, PGBD4, PGM5P2, PKD1L2, PLEKHD1, POLR2J3, POTEC, PPARA, PPIAL4G, RAD51D, RASEF, REXO1L1P,
RILPL1, RNFT2, ROCK1P1, RP11-10O17.1, RP11-111M22.2, RP11-124L9.2, RP11-153M7.3, RP11-307A17.2, RP11-318G8.2, RP11-455G16.1, RP11-47I22.4, RP11-484L7.2, RP11-534L20.4, RP11-536C10.3, RP11-583F2.1, RP11-749H20.3, RP11-814E24.1, RP5-1000K24.2, RPAP2, RPS15AP38, RPS27P25, RPS6KA5, SCLY, SEPTIN7P2, SFT2D2,
SHC4, SHISA9, SLC14A2, SLC27A5, SLC35E3, SLC44A3-AS1, SLC9A4, SLFN12L, SPATA6L, SPC25, SPINK9, SPIRE2, SPP2, SPTLC3, SRD5A1, STARD9, STK3, STK33, SULT1B1, SYNJ2BP, SZT2, TBC1D8B, TCAF2, TCTN1, TEX9,
TIGD1, TLCD2, TMEM182, TMEM192, TMEM212, TMEM78, TOGARAM2, TPH2, TRAPPC3L, TRIM41, TRIM73, TSLIG3C, TTC34, TTC7B, UNC80, UQCC3, USP8, WDPCP, WFDC1, WHAMMP3, WTIP, XKR4, XKR9, YIPF4, ZBTB8B,
ZC3H11D, ZC3H8, ZDHHC15, ZNF154, ZNF26, ZNF333, ZNF347, ZNF37A, ZNF37BP, ZNF382, ZNF445, ZNF470, ZNF471, ZNF506, ZNF519, ZNF556, ZNF562, ZNF66, ZNF670-ZNF695, ZNF774, ZNF793, ZNF829, ZNF891, ZSCAN30

Gene set: GNRHR2 IDG GPCR ARCHS4 coexpression
